Organism: Mus musculus
Source: Gene Ontology annotations
Aspect: biological process
Evidence codes: IEA electronic annotation; IMP mutant phenotype; ISO sequence orthology; ISS sequence or structural similarity

Genes annotated directly (4):
- Trpv4 (transient receptor potential cation channel, subfamily V, member 4): involved in, IMP (occurs in adipocyte; causally upstream of calcium channel activity) PMID:23021218
- Pck1 (phosphoenolpyruvate carboxykinase 1, cytosolic): involved in, IEA
- Fbp1 (fructose bisphosphatase 1): involved in, IEA
- Slc12a6 (solute carrier family 12, member 6): involved in, ISS; ISO

GO term: cellular hypotonic salinity response
Any process that results in a change in state or activity of a cell (in terms of movement, secretion, enzyme production, gene expression, etc.) as a result of detection of, or exposure to, a decrease in the concentration of salt (particularly but not exclusively sodium and chloride ions) in the environment.
Identifier: GO:0071477
Synonyms: cellular response to hypotonic salt stress
Parent terms: is a hypotonic salinity response; is a cellular response to salt stress; is a cellular hypotonic response
